# single-stranded 3'-5' DNA helicase activity

Organism: Macaca mulatta
Source: Gene Ontology annotations
Aspect: molecular function
Evidence codes: IBA biological aspect of ancestor; IEA electronic annotation

Catalysis of the reaction: ATP + H2O = ADP + phosphate, in the presence of single-stranded DNA; drives the unwinding of the DNA helix in the direction 3' to 5'.

Genes annotated directly (3):
- DHX9 (DExH-box helicase 9): enables, IEA
- HELQ (helicase, POLQ like): enables, IEA
- MCM6 (minichromosome maintenance complex component 6): contributes to, IBA

Identifier: GO:1990518
Parent terms: is a single-stranded DNA helicase activity; is a 3'-5' DNA helicase activity
